REEP1
Homo sapiens, miEAA, miRTarBase mature

microRNAs (12):
- hsa-miR-129-5p
- hsa-miR-192-5p
- hsa-miR-215-5p
- hsa-miR-3192-3p
- hsa-miR-33a-5p
- hsa-miR-33b-5p
- hsa-miR-3680-3p
- hsa-miR-450b-5p
- hsa-miR-4762-3p
- hsa-miR-507
- hsa-miR-557
- hsa-miR-5571-5p
